daf-19 (RFX-like transcription factor daf-19)
Caenorhabditis elegans, TFLink, small-scale evidence

Targets (24):
- -: inferred by curator [ORegAnno]; PMID 26578589, 15790967
- arl-13 (ADP-ribosylation factor-like protein 13B): inferred by curator [ORegAnno]; PMID 26578589, 15314642
- arl-6 (ADP-ribosylation factor-like protein 6): inferred by curator [ORegAnno]; PMID 26578589, 15314642
- bbs-1 (BBSome complex member BBS1): inferred by curator [ORegAnno]; PMID 26578589, 15790967
- bbs-2 (BBSome complex member bbs-2): inferred by curator [ORegAnno]; PMID 26578589, 15790967
- bbs-5 (BBSome complex member bbs-5): inferred by curator [ORegAnno]; PMID 26578589, 15790967
- bbs-8 (Tetratricopeptide repeat protein 8): inferred by curator [ORegAnno]; PMID 26578589, 15790967
- che-11 (WD_REPEATS_REGION domain-containing protein): inferred by curator [ORegAnno]; PMID 26578589, 15790967
- che-13 (Intraflagellar transport protein che-13): inferred by curator [ORegAnno]; PMID 26578589, 15790967
- che-2 (WD_REPEATS_REGION domain-containing protein): inferred by curator [ORegAnno]; PMID 26578589, 15790967
- dylt-2 (Tctex1 domain-containing protein 2): inferred by curator [ORegAnno]; PMID 26578589, 15790967
- nhr-44 (Nuclear hormone receptor family member nhr-44): inferred by curator [ORegAnno]; PMID 26578589, 15790967
- nud-1 (Nuclear migration protein nudC): inferred by curator [ORegAnno]; PMID 26578589, 15790967
- odr-4 (Odorant response abnormal protein 4): inferred by curator [ORegAnno]; PMID 26578589, 15790967
- osm-1 (Intraflagellar transport protein osm-1): inferred by curator [ORegAnno]; PMID 26578589, 15790967
- osm-12 (BBSome complex member bbs-7): inferred by curator [ORegAnno]; PMID 26578589, 15790967
- osm-5 (Intraflagellar transport protein 88 homolog): inferred by curator [ORegAnno]; PMID 26578589, 15790967
- osm-6 (Intraflagellar transport protein 52 C-terminal domain-containing protein): inferred by curator [ORegAnno]; PMID 26578589, 15790967
- tub-1 (Tubby protein homolog 1): inferred by curator [ORegAnno]; PMID 26578589, 15790967
- xbx-1 (Cytoplasmic dynein 2 light intermediate chain 1): inferred by curator [ORegAnno]; PMID 26578589, 15790967
- xbx-3 (X-BoX promoter element regulated): inferred by curator [ORegAnno]; PMID 26578589, 15790967
- xbx-4 (DUF3719 domain-containing protein): inferred by curator [ORegAnno]; PMID 26578589, 15790967
- xbx-5 (X-BoX promoter element regulated): inferred by curator [ORegAnno]; PMID 26578589, 15790967
- xbx-6 (Protein lifeguard 1-like): inferred by curator [ORegAnno]; PMID 26578589, 15790967; inferred by curator [ORegAnno]; PMID 26578589, 15790967
